Organism: Homo sapiens
Source: CellMarker 2.0
Tissue: Ectoderm
Condition: normal

Marker genes (4):
- CDH1 (cadherin 1): experiment (PMID 33485387)
- EPCAM (epithelial cell adhesion molecule): experiment (PMID 33485387)
- KRT18 (keratin 18): experiment (PMID 33485387)
- KRT8 (keratin 8): experiment (PMID 33485387)

Cell type: Epithelial cell, Ectoderm
Cell Ontology: CL:0000066
Papers: Time-course single-cell RNA sequencing reveals transcriptional dynamics and heterogeneity of limbal stem cells derived from human pluripotent stem cells. Cell & bioscience 2021 (PMID 33485387)
